Set: negative regulation of response to wounding (GO:1903035)
Species: Caenorhabditis elegans
Database: WormEnrichr library Coexpression Predicted GO Biological Process 2018
Set type: genes predicted for the term from their co-expression with genes already linked to it

Genes (200):
ceh-24, olrn-1, lin-2, egl-2, apa-2, unc-79, cdh-3, ceh-48, unc-80, lgl-1, unc-6, gcy-8, abts-3, zfp-1, unc-119, unc-2, flp-1, kpc-1, unc-86, ten-1, mapk-15, che-3, exc-7, acy-1, unc-41,
unc-77, acy-2, daf-19, vab-3, stn-1, cca-1, dop-2, unc-73, rimb-1, dop-5, mrck-1, cfi-1, osm-1, lgc-56, sax-7, tbc-8, lim-4, jph-1, toca-1, ptp-3, unc-104, rab-28, ubc-17, dyn-1, nsf-1,
ddr-1, egl-8, unc-18, zfh-2, unc-13, vab-1, cls-3, bug-1, gar-3, sol-1, gcy-22, atgp-1, plx-2, cnt-2, nab-1, gbb-1, tbc-18, unc-33, lin-14, lrk-1, cmk-1, gbb-2, unc-25, qui-1, ptl-1,
M03C11.1, rbf-1, mec-1, cgef-1, unc-16, unc-9, tol-1, crb-1, cbp-1, fmi-1, ttx-1, glr-1, Y67D8C.9, cdh-4, unc-14, jmjd-3.1, pros-1, exc-5, grk-2, tyra-3, unc-53, gar-2, trk-1, rbc-1, sma-1,
rrc-1, unc-36, cpna-5, rgs-1, daf-3, marc-5, unc-26, che-2, syd-1, ida-1, elks-1, dep-1, daf-5, gpa-7, tbc-16, snf-1, pag-3, lgc-39, lrch-1, unc-31, efn-4, plx-1, cam-1, sax-3, syd-2,
unc-68, set-16, lron-14, plc-1, dys-1, glc-3, magi-1, rab-3, lad-2, sma-9, ckk-1, madd-4, hst-3.2, cha-1, ccb-1, mel-11, tag-180, unc-44, lrp-2, unc-70, twk-39, slo-1, tub-1, vps-50, sad-1,
egl-10, mgl-3, egl-27, grdn-1, unc-63, egl-30, lin-17, spc-1, syg-2, ceh-44, zag-1, syg-1, ceh-6, egl-19, F47G4.4, daf-4, frm-3, npr-16, smp-1, F10E7.9, nca-2, ldb-1, jac-1, zoo-1, aex-3,
snx-27, unc-7, unc-10, unc-5, snn-1, ncx-4, let-526, mab-20, sup-37, unc-103, B0198.3, cdka-1, unc-40, che-12, ckr-2, pac-1, klc-2, shn-1, eat-4, daf-37, dgk-1, amt-3, lin-59, madd-2, dyf-2
